# Glycogenosis, Type IV. Amylopectinosis, Anderson Disease

Organism: Rattus norvegicus
Source: SMPDB, Enrichment Map gene sets
Note: members projected from human orthologs

Genes (3):
Gpi, Gusb, Ugt8

Identifier: SMP0120618
